sox8a
Danio rerio, FishEnrichr library GO Biological Process 2018

Set type: genes annotated to a Gene Ontology biological process

Genes (15):
blf, def6a, gna13a, gna13b, hipk2, kmt2d, nup62l, pcare1, pigp, pou5f3, rap1aa, smo, sox8b, tp63, vangl2
